Organism: Homo sapiens
Source: DisGeNET, all sources
Class: Anatomical Abnormality

Score 0.1 to 0.3 (8):
ACVRL1, COL3A1, ENG, EPHB4, GDF2, SMAD4, RASA1, AGGF1

Disease: Peripheral arteriovenous fistula
UMLS: C4021971
